Disease: Ovarian papillary adenocarcinoma
Species: Homo sapiens
Database: DisGeNET, all sources
UMLS: C4024979
Class: Neoplastic Process

Score 0.1 to 0.3 (7):
- AKT1 (AKT serine/threonine kinase 1)
- CDH1 (cadherin 1)
- CTNNB1 (catenin beta 1)
- INHBA (inhibin subunit beta A)
- OPCML (opioid binding protein/cell adhesion molecule like)
- PRKN (parkin RBR E3 ubiquitin protein ligase)
- PIK3CA (phosphatidylinositol-4,5-bisphosphate 3-kinase catalytic subunit alpha)
